Gene list: GOBP_NEGATIVE_REGULATION_OF_INFLAMMASOME_MEDIATED_SIGNALING_PATHWAY
Species: Homo sapiens
Database: MSigDB 2026.2.Hs, GO biological process
Description: negative regulation of inflammasome-mediated signaling pathway
Exact source: GO:0141086

Members (22):
FAM120A, IRGM, MEFV, TREM2, TRIM31, LAMP2, NLRC3, PYDC2, CPTP, ABHD17A, ZNFX1, IFI16, FBXL2, OGT, TRIM11, CSNK1A1, ZDHHC12, ABHD8, PYDC5, CARD8, TRIM65, HSPA8
